oxidoreductase activity, acting on NAD(P)H (GO:0016651)
Homo sapiens, miEAA, GO Annotations indirect mature

microRNAs (19):
- hsa-miR-155-5p
- hsa-miR-18a-5p
- hsa-miR-18b-5p
- hsa-miR-210-3p
- hsa-miR-26b-5p
- hsa-miR-30c-5p
- hsa-miR-34a-5p
- hsa-miR-4708-3p
- hsa-miR-4735-3p
- hsa-miR-4747-5p
- hsa-miR-484
- hsa-miR-5196-5p
- hsa-miR-548n
- hsa-miR-5584-5p
- hsa-miR-6750-5p
- hsa-miR-6822-5p
- hsa-miR-877-3p
- hsa-miR-892c-5p
- hsa-miR-9500
